# large vacuoles during G0

Organism: Schizosaccharomyces pombe
Source: PomBase single-locus phenotype annotations

A physical cellular phenotype in which vacuoles are larger than normal in G0 phase.

Genes whose perturbation gives this phenotype (1):
- pqr1 (ubiquitin-protein ligase E3): pqr1delta (deletion, microscopy) PMID:34147496

Identifier: FYPO:0007822
Synonyms: enlarged vacuoles during G0; large vacuoles during cell quiescence; large vacuoles during quiescence
Parent terms: is a large vacuoles
